PEAK1 (pseudopodium enriched atypical kinase 1)
Homo sapiens, KEA3, mentha library

Content: binding partners from mentha

Interacting proteins (26):
- PPP1CC (protein phosphatase 1 catalytic subunit gamma)
- SH2D2A (SH2 domain containing 2A)
- PCDHB11 (protocadherin beta 11)
- TOR1AIP1 (torsin 1A interacting protein 1)
- EZR (ezrin)
- PPP1R3A (protein phosphatase 1 regulatory subunit 3A)
- TGOLN2 (trans-golgi network protein 2)
- CRK (CRK proto-oncogene, adaptor protein)
- EGLN3 (egl-9 family hypoxia inducible factor 3)
- CRKL (CRK like proto-oncogene, adaptor protein)
- AURKA (aurora kinase A)
- NCK2 (NCK adaptor protein 2)
- CARD8 (caspase recruitment domain family member 8)
- TOMM20 (translocase of outer mitochondrial membrane 20)
- CDH1 (cadherin 1)
- AARSD1 (alanyl-tRNA synthetase domain containing 1)
- VWA5A (von Willebrand factor A domain containing 5A)
- MTNR1B (melatonin receptor 1B)
- PPP1CA (protein phosphatase 1 catalytic subunit alpha)
- DQX1 (DEAQ-box RNA dependent ATPase 1)
- GRB2 (growth factor receptor bound protein 2)
- XRCC5 (X-ray repair cross complementing 5)
- SORT1 (sortilin 1)
- BBS7 (Bardet-Biedl syndrome 7)
- LAMP1 (lysosome associated membrane protein 1)
- SHC1 (SHC adaptor protein 1)
